Zellweger syndrome
Mus musculus, Alliance of Genome Resources disease annotations

A peroxisomal biogenesis disorder that is characterized by severe neurologic dysfunction, craniofacial abnormalities, and liver dysfunction, and biochemically by the absence of peroxisome and that has material basis in autosomal recessive inheritance of a mutation in the peroxisome biogenesis factor (PEX) genes.

Identifier: DOID:905
Synonyms: cerebro hepato renal syndrome; cerebrohepatorenal syndrome; congenital iron overload; PBD, ZSS; peroxisome biogenesis disorders, Zellweger syndrome spectrum; Zellweger's syndrome
Parent terms: is a autosomal recessive disease; is a peroxisomal biogenesis disorder; is a syndrome; is a liver disease; is a kidney disease; is a Metabolic Brain Diseases, Inborn; is a Multiple Abnormalities
Child terms with annotated genes: peroxisome biogenesis disorder 1A (1); peroxisome biogenesis disorder 2A (2); peroxisome biogenesis disorder 3A (1); peroxisome biogenesis disorder 4A (1); peroxisome biogenesis disorder 5A (1); peroxisome biogenesis disorder 6A (1); peroxisome biogenesis disorder 7A (1); peroxisome biogenesis disorder 8A (1); peroxisome biogenesis disorder 10A (1); peroxisome biogenesis disorder 11A (1); peroxisome biogenesis disorder 12A (1); peroxisome biogenesis disorder 13A (1)
Evidence codes: IEA electronic annotation; TAS traceable author statement

Associated genes (11):
- Abcd3 (ATP-binding cassette, sub-family D member 3): implicated via orthology, IEA based on ABCD3 (Hsa)
- Il2 (interleukin 2): marker via orthology, IEA based on IL2 (Hsa)
- Nr5a1 (nuclear receptor subfamily 5, group A, member 1): implicated via orthology, IEA based on NR5A1 (Hsa)
- Pex1 (peroxisomal biogenesis factor 1): implicated, TAS (Pex1<tm1.1Hrw>) PMID:31207289; TAS (Pex1<tm1.1Sjms>) PMID:24503136 | implicated via orthology, IEA based on PEX1 (Sce), Pex1 (Dme), pex1 (Dre)
- Pex11b (peroxisomal biogenesis factor 11 beta): implicated, TAS (Pex11b<tm1Sjg>) PMID:12024045; TAS (Pex11b<tm1Sjg>) PMID:21954064
- Pex19 (peroxisomal biogenesis factor 19): implicated via orthology, IEA based on PEX19 (Sce), Pex19 (Dme)
- Pex2 (peroxisomal biogenesis factor 2): implicated via orthology, IEA based on pex2 (Dre)
- Pex3 (peroxisomal biogenesis factor 3): implicated via orthology, IEA based on Pex3 (Dme)
- Pex5 (peroxisomal biogenesis factor 5): implicated via orthology, IEA based on pex5 (Dre)
- Phyh (phytanoyl-CoA hydroxylase): implicated via orthology, IEA based on PHYH (Hsa)
- Scp2 (sterol carrier protein 2, liver): marker via orthology, IEA based on SCP2 (Hsa)

Further genes annotated to more specific terms (8):
- Pex10 (peroxisomal biogenesis factor 10)
- Pex12 (peroxisomal biogenesis factor 12)
- Pex13 (peroxisomal biogenesis factor 13)
- Pex14 (peroxisomal biogenesis factor 14)
- Pex16 (peroxisomal biogenesis factor 16)
- Pex26 (peroxisomal biogenesis factor 26)
- Pex5l (peroxisomal biogenesis factor 5-like)
- Pex6 (peroxisomal biogenesis factor 6)
